# endothelin receptor activity (GO:0004962)

Organism: Homo sapiens
Source: miEAA, GO Annotations indirect mature

microRNAs (4):
- hsa-miR-200c-3p
- hsa-miR-203a-3p
- hsa-miR-224-5p
- hsa-miR-27b-3p
